Organism: Homo sapiens
Source: GeneSigDB
Tissue: Stem Cell
Study organism: Human
Platform: Illumina HumanWG 6 V1
Source paper: PMID 16293578, SuppTable21

Genes (1230):
ABCC9, ABHD14A, ABHD17B, ABTB1, ABTB2, AC002094.1, AC004889.2, AC011357.1, AC011500.1, AC104304.1, ACE2, ACKR3, ACP2, ACP3, ACP5, ACSBG2, ACTA1, ACTA2, ACTN3, ACTR1B, ACVR2B, ADAM23, ADAMTS1, ADAMTS19, ADAMTS9,
ADGRA2, ADGRL3, ADM, ADNP, ADORA1, ADRA2B, AEBP1, AFP, AGO2, AGPAT5, AGPS, AHI1, AHNAK, AK1, AK4, AK9, AKIRIN1, AKR1C3, AL928654.7, ALDH1B1, ALOX5AP, ALPL, ALX1, AMIGO2, AMOT,
ANGPTL2, ANKHD1, ANKRD54, ANOS1, ANPEP, ANTXR2, ANXA1, ANXA3, ANXA6, AOX1, AP1M2, AP3B2, AP5S1, APBB1, APC2, APCDD1, APLP1, APOA1, APOA2, ARFIP2, ARHGAP10, ARHGAP4, ARHGAP45, ARHGAP8, ARHGDIB,
ARHGEF17, ARHGEF19, ARHGEF3, ARL2BP, ARL4D, ARL6IP5, ARNT2, ASAP2, ASIC1, ASNS, ASS1, ASXL1, ATOH8, ATP10D, ATP1B1, ATP6AP1, ATP6V0E1, ATP6V1B1, ATP7B, AUNIP, AXL, AZI2, AZIN1, B2M, B3GALNT1,
B3GAT1, B4GALT1, BAALC, BABAM2, BACE1, BAG3, BAMBI, BBS5, BCAP29, BCL6B, BCORL1, BDH1, BGN, BHLHE40, BIN1, BIVM, BMP1, BMP4, BMPR1A, BOC, BOP1, BORCS7, BPNT2, BRAF, BRWD1,
BRWD3, BSPRY, BTG2, BTG3, C14orf132, C1S, CA12, CA2, CA4, CABLES1, CABYR, CACNG2, CAD, CADM1, CADPS2, CALB2, CALHM2, CALY, CAMK2N1, CAMKV, CAPN2, CAST, CCDC102A, CCDC110, CCDC112,
CCDC3, CCDC74A, CCDC86, CCDC92, CCL2, CCL26, CCM2L, CCND3, CCNYL1, CD151, CD164, CD1D, CD248, CD2AP, CD47, CD74, CD9, CD99, CD99L2, CDA, CDC42EP4, CDC42EP5, CDCA7L, CDCP1, CDH6,
CDKN1A, CDKN1C, CDKN2B, CDS1, CDT1, CEBPA, CEBPD, CER1, CERCAM, CERS1, CES2, CFL2, CGB8, CHAC1, CHEK2, CHGA, CHMP3, CHN1, CHST13, CHST4, CHST7, CITED2, CITED4, CKAP4, CKMT1B,
CLBA1, CLCN2, CLDN10, CLDN14, CLDN5, CLDN7, CLEC11A, CLIC6, CLIP3, CLN5, CNKSR3, CNMD, CNN1, CNTFR, CNTN1, CNTNAP1, COA7, COBL, COBLL1, COCH, COL11A1, COL13A1, COL16A1, COL18A1, COL1A1,
COL1A2, COL2A1, COL3A1, COL4A1, COL4A2, COL4A5, COL4A6, COL5A1, COL5A2, COL6A1, COL6A2, COL6A3, COL7A1, COL8A1, COL9A2, COLEC12, COMMD3, CORO2A, CPE, CPNE2, CPNE9, CPS1, CPXM1, CPZ, CRABP2,
CRIP2, CRLF1, CRTC3, CRYAB, CRYBG1, CRYGD, CRYM, CSE1L, CSRNP1, CSRP1, CST1, CST3, CTDSP1, CTH, CTHRC1, CTNND2, CTSB, CTSC, CTSL, CTSZ, CXCL12, CXCL14, CXXC4, CYB5D1, CYB5R1,
CYGB, CYP1B1, CYP26A1, CYP27A1, CYP2S1, CYP4F3, DAAM2, DAB2, DACT1, DAZAP2, DBNDD1, DCAF4, DCHS1, DCLK1, DCTN3, DDI2, DDIAS, DDIT3, DDIT4L, DDR2, DDX21, DEFB118, DENND5B, DENND6A, DHODH,
DHX58, DIAPH2, DIDO1, DIXDC1, DKK1, DLK1, DLL1, DMD, DMKN, DMPK, DNAJC1, DNASE1L1, DNMT3B, DOK4, DPEP3, DPP4, DPPA4, DRD4, DSC2, DSCC1, DSP, DUSP1, DUSP9, DUT, DYNC2LI1,
DYNLT3, DYRK4, EFEMP2, EFHD1, EFNA1, EFNB2, EFNB3, EGFLAM, EGLN3, EHD1, EHD2, EHD4, ELAVL1, ELF3, ELL2, ELMO3, ELOVL1, EMILIN1, EMP2, EMP3, ENC1, ENHO, ENPP2, EOMES, EPB41L4B,
EPHX2, EPM2AIP1, EPOR, ERBB2, ESRP1, ESRP2, ETHE1, ETV4, EVA1B, EVC, EXOSC5, EXT1, EYA2, FAAH, FABP7, FAH, FAM107B, FAM110B, FAM110D, FAM184A, FAM20C, FAM221A, FAM89A, FAM89B, FANCL,
FAR2, FAXDC2, FBLN1, FBLN5, FBN1, FBN2, FBXL2, FBXO8, FCHO1, FEZF2, FGF13, FGFR3, FGFR4, FHL1, FJX1, FLRT2, FLRT3, FLVCR1, FMO1, FMO4, FN1, FNDC3A, FNDC5, FOXA2, FOXA3,
FOXN3, FOXO1, FOXP1, FRAT2, FREM1, FRMD6, FRZB, FST, FSTL3, FUT1, FXYD6, FYTTD1, FZD2, FZD5, GABARAP, GABARAPL1, GABRA5, GABRB3, GAD1, GADD45A, GADD45B, GAL, GALM, GALNT17, GAMT,
GART, GAS1, GATA5, GATA6, GATM, GBF1, GBGT1, GDF3, GDPD5, GINS4, GJA4, GJC3, GLDC, GLI3, GLIPR1, GLS, GLT1D1, GNAZ, GNG11, GNG4, GNPDA2, GNPTAB, GP1BB, GPC1, GPC3,
GPC4, GPM6A, GPR160, GPR162, GPRC5B, GPRC5C, GPRIN2, GPSM3, GRB14, GRB7, GRK5, GSDME, GSN, GSTA4, GSTO2, GYPC, H2BC12, H2BC5, HACL1, HAND1, HAS3, HASPIN, HBEGF, HBG2, HCP5,
HDAC6, HELLS, HERC5, HES1, HES4, HEY1, HHEX, HLX, HMGCS2, HMGN5, HMMR, HNRNPAB, HOMER1, HOXA5, HOXB6, HOXB8, HS3ST1, HS6ST2, HSD11B1L, HSD11B2, HSPA13, HSPA2, HSPB6, HTATIP2, HTR1D,
HTR3A, HTRA1, HTRA3, HYI, ICA1, ICAM5, ID2, ID4, IDH2, IDS, IFI27L2, IFI30, IFI6, IFIT1, IFITM1, IFNLR1, IFT20, IGDCC3, IGFBP3, IGFBP6, IGFBP7, IL10RB, IL11, IL11RA, IL17D,
IL17RB, IL17RD, ILDR1, INKA1, INPP1, INTS13, IQCK, IRAK2, IRF6, IRF9, ISYNA1, ITGA11, ITPK1, ITPR1, ITPR3, JADE1, JAKMIP1, JARID2, JDP2, JMY, JPH4, KAT7, KCNIP1, KCNK12, KCNMA1,
KCNQ2, KCNS3, KCTD14, KDELR2, KDELR3, KDF1, KIAA1217, KIF23, KIFAP3, KIFC3, KLHL22, KLRG2, KRT18, KRT19, KRT7, KRT8, KRTCAP3, L1TD1, L2HGDH, LAMB1, LAMC3, LAMP5, LARGE2, LARP1B, LARP4,
LAYN, LBH, LCK, LCN15, LCP1, LEFTY2, LGALS3BP, LHFPL6, LHX6, LIMS2, LIN28A, LIN37, LINGO1, LIX1L, LMCD1, LMNB1, LONRF1, LOXL1, LOXL2, LOXL4, LPAR4, LPIN1, LRCH2, LRFN5, LRIG1,
LRP10, LRP8, LRRC1, LRRC23, LRRC34, LRRN2, LRRN3, LUM, LXN, LYAR, LYL1, LZTFL1, MAD2L2, MAF, MAFB, MAGED1, MAL2, MALL, MALT1, MAMDC2, MAN2A1, MANEAL, MAP1LC3A, MAP3K7CL, MAP4K1,
MAP7, MAP7D1, MAPK13, MAPK3, MAPRE3, MASP1, MAT2B, MATN2, MBNL2, MCM5, MCM6, MDFI, MDK, ME2, MED8, MERTK, METRN, MFAP4, MFAP5, MFSD1, MGP, MGST1, MICB, MIDEAS, MIMS2,
MLLT3, MME, MMP2, MMP23B, MMP9, MOB3C, MOK, MORC4, MOXD1, MPC1, MPPE1, MPZL1, MRC2, MRE11, MRM1, MSH2, MST1, MSX1, MT1F, MT1G, MT1H, MT1X, MTA3, MTARC1, MTARC2,
MTHFD1, MTHFD1L, MTHFD2, MTMR11, MTMR6, MVP, MXD3, MXD4, MXRA5, MXRA7, MYB, MYC, MYL4, MYL7, MYL9, MYOF, MYRF, NAALAD2, NAV1, NBPF15, NBPF3, NCALD, NCAM1, NCAPG2, NCOA6,
NDC1, NDNF, NDRG1, NDRG2, NDUFAF4, NDUFAF7, NECAB2, NEFM, NEXN, NFE2L3, NHERF1, NIBAN1, NIN, NKAIN1, NKAIN4, NKD1, NLGN4X, NLN, NLRP2, NME5, NMRK2, NMU, NNAT, NNMT, NNT,
NOC3L, NOCT, NOL11, NOTCH2NLA, NPM3, NPY, NR2C2AP, NRIP1, NRROS, NTHL1, NTS, NUCB2, NUCLEOLIN, NUFIP1, NUP35, OAF, OCLN, ODAD3, ODF2, OLFM1, OLR1, ORAI3, ORC1, ORC2, OSBPL2,
P3H1, P4HA2, PACSIN1, PAK1, PAK1IP1, PAK5, PALD1, PALLD, PALM, PAMR1, PAPPA, PAQR8, PARVA, PAX6, PAXIP1, PBK, PCBP4, PCDH1, PCDH19, PCDH7, PCOLCE, PCSK5, PCSK9, PCYT1B, PDCD2,
PDCD2L, PDCD4, PDE6G, PDGFC, PDGFRB, PDK3, PDLIM3, PDLIM7, PDZD4, PGAP4, PGK1, PHC1, PHC2, PHF21B, PIAS2, PID1, PIGH, PIGL, PIK3CB, PIK3CD, PIK3R1, PIM2, PINX1, PITPNC1, PITX1,
PITX2, PKIA, PKIG, PKP4, PLA2G15, PLA2G3, PLAAT3, PLAT, PLBD1, PLCB3, PLCE1, PLD3, PLEK2, PLK2, PLP2, PLPP2, PLPP3, PLS1, PLTP, PLVAP, PLXNB2, PLXND1, PMAIP1, PMEL, PMM1,
PMP22, PNKD, POFUT2, POLR1B, POLR1G, POLR3GL, POMZP3, PON2, POU5F1, PPAT, PPDPF, PPIC, PPM1B, PPM1M, PPP1R18, PPP1R3C, PPP2R1B, PPP2R3A, PPP3CC, PRAF2, PRICKLE2, PRIM1, PRKCB, PRKCI, PRKCQ,
PRKD1, PRKX, PRKY, PRMT2IP, PRMT3, PRNP, PROCA1, PRODH, PRPH, PRRG2, PRRT2, PRSS23, PRSS35, PRSS8, PRXL2A, PSIP1, PSTK, PSTPIP2, PTGR3, PTN, PTP4A2, PTPN2, PTPN6, PTPRM, PUS1,
PUS7, PXDC1, PYCR2, PYROXD2, RAB26, RAB27A, RAB31, RAB32, RAB37, RAB3C, RABGAP1L, RAD51, RAI1, RANBP3, RAP1GAP2, RARA, RARRES2, RASAL1, RASD1, RASIP1, RASL11B, RBP1, RBP7, RBPMS2, RCAN1,
RCC1L, RCOR3, REC8, RECK, REEP4, RFTN1, RGL1, RGL3, RGMA, RGS17, RGS3, RGS4, RGS5, RHOBTB1, RHOBTB3, RHOC, RHOU, RIMKLA, RIN2, RIPPLY3, RMND5B, RNASE4, RNF125, RNF138, RNF144B,
RNF182, RNPS1, RP3-412A9.11, RPL13, RPL36, RPL8, RPS11, RPS15, RPS6KA4, RPS6KL1, RRAGB, RRAGD, RRAS, RRAS2, RRP9, RRS1, RSPH3, RSPH9, RTN4IP1, S100A10, S100A4, S100A6, S1PR1, SALL3, SALL4,
SARM1, SBSPON, SCAMP5, SCARA3, SCARF2, SCGB3A2, SCNN1A, SDC2, SDC4, SDSL, SEC22C, SELENBP1, SELENOP, SEMA4A, SEMA4D, SEPHS1, SEPTIN7, SERINC1, SERPINB6, SERPINF1, SETD6, SFMBT1, SFRP1, SFTPD, SH2B3,
SH2D2A, SH3GL2, SIAE, SIL1, SIPA1L2, SIRT1, SLAIN1, SLC12A7, SLC13A5, SLC16A3, SLC17A9, SLC1A1, SLC22A17, SLC22A5, SLC29A1, SLC29A4, SLC2A1, SLC33A2, SLC35B3, SLC35G1, SLC39A4, SLC4A11, SLC4A2, SLC4A8, SLC66A2,
SLC68A1, SLC6A15, SLC7A3, SLC7A7, SLIT2, SLPI, SMAD3, SMAD6, SMAP2, SMARCA2, SMARCD3, SMPDL3A, SMYD2, SNCA, SNRPN, SNTB1, SNURF, SNX5, SOBP, SOD3, SORBS1, SORL1, SOX10, SPACA9, SPARC,
SPOCK1, SPON2, SPRY1, SPRYD7, SPSB1, SPSB4, SPTBN2, SRC, SRGAP3, SRPX, SRY, SSBP4, SSX4, ST3GAL5, ST7, STAT2, STK38, STMN2, STRA6, STRBP, STX18, STXBP6, SUCO, SULF1, SULF2,
SULT1A1, SULT1A2, SYNE1, SYNGR1, SYT11, SYT12, SYT13, SYT17, TAB2, TAC3, TACC1, TAF4B, TAGLN2, TAGLN3, TAP1, TARS1, TBC1D20, TCEAL7, TCEAL9, TCF7L1, TCIRG1, TCL1A, TCTN1, TDP2, TEAD4,
TEK, TENT5A, TENT5B, TERF1, TERF2IP, TESC, TET1, TEX2, TFPI, TGFB1I1, TGFBI, TGM1, TGM2, THBS3, THEMIS2, TICAM1, TICRR, TIMP1, TIMP3, TIPARP, TIRAP, TLCD3B, TLN2, TMBIM1, TMEM117,
TMEM121B, TMEM125, TMEM131L, TMEM141, TMEM145, TMEM14A, TMEM151A, TMEM158, TMEM169, TMEM175, TMEM177, TMEM263, TMEM45A, TMEM52, TMEM59L, TMEM63A, TMEM86B, TMEM88, TMEM8B, TMEM98, TMPRSS2, TNC, TNFRSF19, TNFRSF6B, TNFRSF8,
TNNI3, TNPO3, TNS3, TP53I3, TP53INP1, TPBG, TPD52L1, TPK1, TPM2, TPST1, TRADD, TRIM22, TRIOBP, TSC22D1, TSC22D3, TSHZ1, TSHZ3, TSPAN10, TSPAN33, TSPAN5, TSPO, TSPOAP1, TTC23, TTC3, TTC39C,
TTLL12, TTR, TUBA4A, TYMP, TYSND1, UBA7, UBE2J1, UBE3B, UGP2, UGT2B11, UGT3A2, UNC5D, UNG, UPK1A, USO1, USP28, USP32, USP9X, UTF1, UTP18, UTP20, VAMP5, VASH1, VASN, VCAM1,
VCF2, VENTX, VGLL1, VIM, VPS13A, VPS28, VSNL1, VTCN1, VWA5A, WASHC3, WDHD1, WDR13, WDR36, WDR4, WDR72, WDR86, WFDC2, WFIKKN1, WIPF1, WLS, WNT1, WNT3A, WNT5A, XPA, XPOT,
YBX2, YIPF2, YIPF5, YPEL5, ZBTB22, ZBTB3, ZC2HC1A, ZCCHC12, ZCCHC24, ZDHHC19, ZDHHC23, ZFP42, ZIC2, ZIC3, ZIC4, ZIC5, ZMAT4, ZMIZ1, ZNF114, ZNF226, ZNF267, ZNF296, ZNF398, ZNF428, ZNF432,
ZNF503, ZNF521, ZNF587, ZNF649, ZSCAN10

Signature: StemCell_Cai06_1370genes
Supplementary Table 2. Genes that are expressed at 2.5-fold difference in hESCs (BG01) and hEBs (BG01) as detected by Illumina BeadArray
